Dwarfism
Homo sapiens, DisGeNET, all sources

UMLS: C0013336
Class: Congenital Abnormality

Score 0.3 or more (28):
- TRAIP (TRAF interacting protein)
- ORC1 (origin recognition complex subunit 1)
- XRCC4 (X-ray repair cross complementing 4)
- POC1A (POC1 centriolar protein A)
- WDR4 (WDR4 tRNA N7-guanosine methyltransferase non-catalytic subunit)
- LARP7 (La ribonucleoprotein 7, transcriptional regulator)
- TG (thyroglobulin)
- AMMECR1 (AMMECR nuclear protein 1)
- PLK4 (polo like kinase 4)
- SIN3A (SIN3 transcription regulator family member A)
- FBXL3 (F-box and leucine rich repeat protein 3)
- DONSON (DNA replication fork stabilization factor DONSON)
- GMNN (geminin DNA replication inhibitor)
- ACAN (aggrecan)
- ERCC4 (ERCC excision repair 4, endonuclease catalytic subunit)
- GH1 (growth hormone 1)
- IGF1 (insulin like growth factor 1)
- EIF4A3 (eukaryotic translation initiation factor 4A3)
- WNT4 (Wnt family member 4)
- PUS7 (pseudouridine synthase 7)
- RSPH4A (radial spoke head component 4A)
- IGFALS (insulin like growth factor binding protein acid labile subunit)
- IQSEC1 (IQ motif and Sec7 domain ArfGEF 1)
- KDM3B (lysine demethylase 3B)
- HAPLN1 (hyaluronan and proteoglycan link protein 1)
- DNMT3A (DNA methyltransferase 3 alpha)
- SLC2A2 (solute carrier family 2 member 2)
- SLC10A7 (solute carrier family 10 member 7)

Score 0.1 to 0.3 (1020):
FGFR3, GHR, IGF1R, PROP1, PTPN11, RMRP, SHOX, HMGA2, PWAR1, COMP, FBN1, GHSR, POU1F1, STAT5B, RTTN, COL2A1, GNAS, PTHLH, ANKRD11, NBAS, ADAMTS17, DPH1, IGF2, LMNA, ORC4,
PIK3R1, SOX3, VDR, LEMD3, GLB1, IHH, MMP13, OTX2, PCNT, RAF1, SRY, STAT1, STAT3, TP53, KMT2D, CUL7, OBSL1, CDT1, ADAMTS10, MCM9, ACP5, STS, ARSL, ASAH1, AVPR2,
BMP2, BMPR1A, BRCA2, CFAP410, RUNX2, CDC6, CDK6, CLCN5, COL1A2, COL9A2, COL9A3, CTSK, CYP19A1, ERCC6, FGD1, FGFR2, FLNA, FLNB, NR5A1, GLI2, GPD1, HMGB3, HOXD13, HRAS, HSPA9,
IDH2, INSR, KRAS, LEPR, LMX1B, SMAD4, MECP2, MMP2, MT-CO2, NF1, NRAS, PDE4D, ATP8B1, PGM1, PHEX, PIK3C2A, PPP3CA, PRKAR1A, MAPK1, MAP2K1, PTCH1, RBBP8, RIT1, RPS6KA3, TBX1,
TGM1, TOP3A, TRH, TRPS1, TSHR, TWIST1, KDM6A, NSD2, GDF5, KDM5C, CCN6, PAPSS2, CRIPT, ADAMTSL2, GINS1, COG5, SRCAP, B4GALT7, PUF60, SPART, MLYCD, ORC6, WWOX, INPP5K, PRMT7,
IFT57, SLC29A3, SLC35C1, IARS2, CPAP, THOC2, ARID1B, TRPV4, SLC39A8, NSD1, SIL1, CCDC8, PPP1R15B, WDR73, TRMT10A, NLRP3, ASXL1, NSMCE2, RNU4ATAC, AARS1, ABL1, ACTA1, ACTB, ADAR, AGA,
AGL, AHSG, AKT1, ALDH3A2, ALDOA, ALOX12B, ALPL, AMPD2, ANK1, FAS, AQP2, ARVCF, ASL, ATM, RERE, ATP5F1D, ATP6V1A, ATP6V1B2, ATP6V1E1, ATP7A, ATR, ATRX, BBS1, BBS2, BBS4,
BCR, BDNF, BLM, BMPR1B, BRCA1, BRAF, BTK, BUB1, BUB1B, C1R, C1S, CA2, CA8, CACNA1A, CACNA1B, CASP8, CASR, CAV1, SERPINH1, CDH3, CDKN1C, CDSN, CENPE, CHD4, CHRNA7,
CHRNG, CLCN7, CLTC, COL1A1, COL3A1, COL5A1, COL5A2, COL6A2, COL9A1, COL11A1, COL11A2, COMT, COX7B, CREBBP, CRKL, NKX2-5, CTBP1, CTNS, CTNND2, CYB5A, CYP11B1, CYP17A1, CYP27B1, DDB2, DDOST,
DHCR7, DHCR24, DIAPH1, DKC1, DMP1, DNM1, DNA2, DYNC1I2, DNMT3B, DPP6, SLC26A2, DVL1, DVL3, ECE1, EDN3, EDNRB, PHC1, EEF1A2, EFNB1, EHHADH, ELN, EP300, ERCC1, ERCC2, ERCC3,
ERCC5, ERF, EXT1, EXT2, EYA1, FANCA, FANCC, FANCD2, FANCE, BPTF, FANCB, FANCF, FANCG, GPC4, FGF8, FGF12, FGFR1, FOXE1, FLI1, FLII, FMR1, AFF2, FN1, FSHR, FUCA1,
FUT8, KDSR, FZD2, G6PC1, SLC37A4, GABRB2, GABRD, GABRG2, GAS1, GATA1, GATA4, GBA1, GDNF, GHRHR, GJA1, GJB2, GJB3, GK, GLA, GLE1, GLI3, GM2A, GP1BB, GRIA3, GRIA4,
GRIN2A, GRIN2D, GRM1, GTF2E2, GTF2I, BRF1, GUSB, GYS2, HBA1, HBA2, HCCS, HCFC1, HELLS, HLA-DQA1, HLA-DQB1, HNF4A, HNRNPA1, HNRNPA2B1, HNRNPH2, HNRNPU, HPRT1, HSD11B2, HSD17B4, HSPG2, HYAL1,
IDH1, IDS, IDUA, IGBP1, INPPL1, SNHG14, ITGA7, ITGB6, KCNA2, KCNA4, KCNB1, KCNC3, KCNJ1, KIF11, KIF22, L1CAM, LETM1, LFNG, LHX1, LIFR, LIG4, LIMK1, LRP5, LTBP2, LTBP3,
MAF, MEIS2, MGAT2, MGP, KMT2A, MMP9, MPL, MPV17, MRE11, MT-ATP6, MT-CO1, MT-CO3, MT-ND1, MT-ND4, MT-ND5, MT-ND6, NR4A2, MT-TF, MT-TH, MT-TK, MT-TL1, MT-TP, MT-TQ, MT-TS1, MT-TS2,
MT-TW, TRIM37, MVK, MYH3, MYH7, MYH8, MYL2, NBN, NDN, NEK1, NEU1, NFE2L2, NODAL, NOTCH2, NOTCH3, NPHP1, NPR2, NRTN, NTRK2, ROR2, OCRL, OGDH, TNFRSF11B, SIX6, P4HB,
PARN, PAX1, PAX6, PCCA, PCCB, PCNA, PCYT1A, PDE3A, PDE6D, ENPP1, SLC26A4, PEX1, PEX6, PEX7, PEX10, PEX12, PEX13, PEX14, PGM3, PHKA2, PHKB, PHKG2, PIK3CA, PLEC, PLOD2,
PLP1, POLA1, POLE, POR, CTSA, PPP1CB, PRKACA, MAP2K2, DNAJC3, PRPS1, PTEN, PTH1R, PEX19, PEX2, PEX5, PYCR1, ALDH18A1, PYGL, RAD21, RAD51, RAD51C, RAP1A, RAP1B, RASA2, RB1,
DPF2, RET, RFC2, ROBO1, RPL5, RPL10, RPL11, RPL15, RPL18, RPL26, RPL27, RPL35A, RPS7, RPS10, RPS15A, RPS17, RPS19, RPS23, RPS24, RPS26, RPS27, RPS28, RPS29, RRAS, RREB1,
SALL1, MSMO1, SCN3A, SCN4A, SCN8A, SDHA, SDHB, SDHC, SDHD, SHH, STIL, SIM1, SIX3, SKI, SKIC2, SLC1A2, SLC2A1, SLC4A1, SLC5A5, SLC6A8, SLC12A1, SLC34A1, SMARCA2, SMARCA4, SMARCB1,
SMARCC2, SMARCE1, SMPD1, SMS, SNRPB, SNRPN, SON, SOS1, SOS2, SOX2, SOX4, SOX9, SOX11, SPARC, SRP54, STIM1, STXBP1, SULT2B1, TAF6, TAF13, MAP3K7, TBCE, TBX2, TBX6, TBX15,
TBX3, HNF1B, CRIPTO, TERC, TERT, TFAP2A, TGFB3, TGIF1, NKX2-1, TNNI2, TNNT3, TPM2, TPM3, TPO, TTN, HIRA, UBE3A, UFD1, SLC35A2, UROS, VCP, VLDLR, CLIP2, WHCR, WNT1,
WNT5A, WNT7A, WRN, WT1, XPA, XPC, XRCC2, YWHAG, ZIC2, MKRN3, ZBTB16, ZNF148, RNF113A, ALMS1, PAX8, AIMP2, KAT6A, LHX3, SHOC2, FGF23, AAAS, AP3B2, MKKS, DGCR6, LZTR1,
ESS2, USP9X, SMC1A, NAA10, LAGE3, ARID1A, TRRAP, CDC45, CUL4B, OFD1, PPM1D, PEX3, KCNAB2, IKBKG, CDK10, CASK, PDE8B, TP63, DCHS1, ABCB11, STX16, MBTPS1, TNFRSF11A, PEX11B, SUCLA2,
BANF1, HESX1, SYNGAP1, SYNJ1, AP1S2, HERC2, FOXH1, BAZ1B, SEMA5A, SLC7A7, SMC3, CTDP1, AP4M1, BUB3, HACD1, BMP15, LARGE1, NOG, COPB2, TRIP13, TRIP11, SNAP29, EFTUD2, LONP1, RECQL4,
PEX16, ECEL1, EIF2AK3, CHST3, KIF23, TBX4, ADAMTS2, GTF2IRD1, PREPL, SEC24C, SKIC3, IQCB1, CEP135, PUM1, CEP57, SEMA3E, IFT140, HDAC4, PTDSS1, ZBTB24, KIAA0753, SEC24D, TECPR2, FIG4, WASHC5,
ARNT2, NCAPD2, KIF14, MED12, DGCR2, FARSB, ABCB6, HUWE1, PQBP1, MKRN3-AS1, RAD50, AASS, CD96, SF3B4, ZMPSTE24, CWC27, TUBB4A, EMG1, MAD2L2, ZBTB18, SEC23B, SEC23A, SEMA3C, DEAF1, HYOU1,
RNASEH2A, SLC19A2, COLEC10, MTHFS, KLF1, CTCF, EBP, DLL3, AP4B1, YME1L1, STAG2, SIX2, RAI1, KIF1C, SEPTIN9, GJB6, SDCCAG8, CPLX1, TXNL4A, PNPLA6, POP1, MAPRE2, SPINK5, TLK2, IFT27,
CIT, POLR3A, AP4S1, RPL35, TREX1, MRAS, CHSY1, CNKSR2, CEP164, TRAK1, RAB3GAP1, RAB18, TRIM32, CEP152, KDM1A, IQSEC2, TAB2, POGZ, ANKLE2, VPS13A, EXOC6B, KATNIP, DDHD2, NCAPD3, DMXL2,
SATB2, WASHC4, SZT2, SPECC1L, ADNP, EXOSC2, AP4E1, GPR161, TGDS, HAAO, SPIDR, KAT6B, ATP6V0A2, SHPK, NPAP1, DSTYK, RAB3GAP2, NIPBL, COG4, POLR1A, SAMHD1, SH2B1, PARS2, NECAP1, AUTS2,
WIPI2, TCTN3, KIFBP, ZBTB20, IFT54, ABCA12, IFT172, PTPN22, PHGDH, B3GAT3, TINF2, TBL2, CYFIP2, NPHP3, AFF4, INVS, INTU, TUBGCP4, BBS9, PCLO, DLL1, CCDC22, LAMTOR2, OSTM1, SETD2,
UBE2T, PSMC3IP, PYCR2, GMPPA, SEC61A1, SLC25A24, DUOX2, CDON, PDE11A, TBX22, SOST, TPRKB, PAM16, WDPCP, MLXIPL, IFT52, ABHD5, RDH11, SBDS, RLIM, NIN, TMEM216, DACT1, MBTPS2, ACTL6B,
UFC1, DYNC2LI1, OTUD6B, PTRH2, SUFU, RAB23, RTEL1, ATP8A2, MAP3K20, ADA2, FGFRL1, RIN2, RNF216, DGCR8, TMCO1, NDUFB11, MAGEL2, LZTFL1, SAMD9, NDE1, BCOR, NSUN2, NCAPG2, MKS1, BPNT2,
PPP2R3C, DYNC2I1, FANCL, RBM28, WRAP53, MSTO1, RFWD3, SETD5, BBS7, FANCI, TRAPPC14, VPS53, UFSP2, ACER3, NOP10, RNPC3, SLC39A4, CHD7, OSGEP, NHP2, PEX26, VAC14, POLR3B, WDR11, HHAT,
NUP133, CDK5RAP2, TBC1D23, MBD5, MCTP2, TMEM165, HDAC8, ZC4H2, MRPS22, FAM20C, KIF15, KNL1, PNPLA2, NUP107, SALL4, SELENON, SHROOM4, HACE1, WDR35, IFT80, FANCM, EPG5, WDR19, NLRC4, ALOXE3,
FKBP10, TRAPPC11, PIEZO2, FAM111A, PRDM16, SMOC1, XYLT1, IFIH1, STRA6, LMBR1, NXN, GZF1, ARV1, PORCN, ACD, CPLANE1, DDRGK1, SECISBP2, GNPTAB, RNASEH2B, EFL1, FAT4, ROGDI, MCPH1, USB1,
DYNC2H1, TBL1XR1, PALB2, BBS10, TTC21B, CLMP, UBA5, DHDDS, GRHL2, PGAP1, CTC1, CEP290, TTI2, CEP63, LAS1L, CDCA7, SPRTN, BRIP1, ARL6, ATRIP, RNASEH2C, ANTXR1, PHF6, SLX4, GNPTG,
KISS1R, HES7, LOXL3, ORAI1, MFSD2A, DISP1, COL27A1, TUBGCP6, LHX4, DYNC2I2, UBE3B, RSPRY1, TSR2, TMEM67, SLC39A13, ATPAF2, RFT1, COG7, CCNQ, GORAB, BBIP1, MARS2, IFT43, TP53RK, ADAT3,
NUS1, ANTXR2, CYP2R1, SDR9C7, SP7, TRAPPC6B, TTC8, CANT1, WDR81, CYP4F22, B3GALT6, GJB4, TBC1D20, PROKR2, BBS5, UROC1, DNAJC21, RIPPLY2, AMER1, SLC34A3, A2ML1, GSC, MESP2, CKAP2L, CEP120,
ESCO2, CFAP418, VPS13B, SASS6, RNF168, BBS12, ARX, ARID2, UBR1, FLCN, TUBB, CERS3, JMJD1C, RSPH9, SEMA3D, STAC3, DYNLT2B, NALCN, ASPM, NPHP4, SLC13A5, WDR62, SUMF1, PNPLA1, FAM149B1,
SNORD115-1, ASPNAT, SLC6A19, TUBB2B, NIPAL4, HCN1, KIF7, IFITM5, IYD, MYMK, CHCHD10, SOHLH1, GTF2H5, DUOXA2, MIR17HG, LIPN, SDHAF1, PWRN1, SNORD116-1, KLLN

Score below 0.1, mostly text-mined (212):
NPPC, PTH, IGFBP3, PRL, F2R, NR1I2, SLC52A2, COL10A1, SLC20A1, DMD, GHRH, BRD2, PAPPA2, EVC2, COX4I1, HIP1, CLCN4, NELL1, RAC1, REN, THRA, ADIPOQ, SMPD3, ALPP, AR,
ARSB, ATHS, AVP, AZF1, CCND1, BCL2, BGN, BLVRB, RUNX1, CD38, CDKN2A, CDKN2D, CDKN3, CHD2, ERCC8, CNP, MAP3K8, CSF2, CSF2RA, CSH1, CSH2, CYP2B6, CYP2C19, CYP2C9, CYP2C18,
DRD1, DRD2, DYRK1A, MEGF8, EGR3, EIF4E, EIF4G1, EPHA3, EPHA4, EPHB2, ESR1, F8, F9, F10, FGF2, FGF13, FHL1, FSHB, GALNS, GAPDH, GCG, GCH1, GCK, GFPT1, GPC3,
GLUD1, GP1BA, GPT, GSS, H1-3, HLA-DRB5, HOXA5, HOXB2, HTC2, IGFBP1, CCN1, IGHD, IGSF1, IL3, IL3RA, LEP, MAP4, MCL1, MCM2, MCM4, MCM5, MDK, KITLG, MMP14, MTR,
MUC1, NFIX, NFKB1, TONSL, ODC1, PAX7, POLD1, POMC, PPA1, REG1A, ROS1, RPL13, CCL18, SLC6A3, SLPI, SNCA, SOAT1, SOD1, SST, STAT5A, STC1, SULT1E1, SERPINA7, HNF1A, TGFB1,
TGFBR2, TH, TIMP3, TYRP1, UGDH, VCAM1, BEST1, ZFY, CND, SLC4A4, GBF1, KALRN, DIRAS3, NAPSA, TBPL1, H6PD, NR1D1, KMT2B, RB1CC1, CEBPZ, KATNB1, MMDK, SEMA3A, ATG7, IGF2BP3,
CCL27, SDS, SOX21, CUL9, PMPCA, SIRT1, ORC3, ATRNL1, ABHD12, NBEA, SLC39A1, PDLIM3, SLCO1B3, COA3, PHPT1, SLC39A2, NEUROG3, ECA1, CRYL1, HGH1, VTA1, SIRT6, IL23A, LSR, ATP6V1H,
SLC38A2, DYM, NAT10, QRSL1, NBPF1, CSGALNACT1, PAG1, MOSPD1, RETN, PPP4R3B, NCAPG, HHIP, RMND5B, RMND5A, WNK4, ASRGL1, COASY, ITCH, TWIST2, DIS3L2, OSR1, DSG4, PPP4R2, SHOC1, SPRED2,
ZBTB38, LCORL, NPAS4, NEXMIF, CYP26C1, FIGLA, MIRLET7B, MIR140, NF1P1, H19-ICR, MTCO2P12, H3P13
